Set: Liotrix
Species: Homo sapiens
Database: Harmonizome dataset DrugBank Drug Targets
Link: http://www.drugbank.ca/drugs/DB01583
Set type: drug
Association: protein-drug associations by manual literature curation
Measurement: association by literature curation

Genes (15):
SLCO4C1, SLCO1B1, SLC22A8, SLCO1C1, SLC10A1, SLCO1B3, ALB, SLCO1A2, SLC16A2, THRA, SLCO4A1, SLC16A10, TTR, SERPINA7, THRB
